GO0005173 stem cell factor receptor binding
Mus musculus, miEAA, miRWalk GO mature

microRNAs (10):
mmu-miR-149-5p, mmu-miR-7b-5p, mmu-miR-324-3p, mmu-miR-9-5p, mmu-miR-15a-5p, mmu-miR-24-3p, mmu-miR-34b-5p, mmu-miR-126a-3p, mmu-miR-425-5p, mmu-miR-26a-5p
